GO term: peripheral nervous system development
Species: Rattus norvegicus
Database: Gene Ontology annotations
Description: The process whose specific outcome is the progression of the peripheral nervous system over time, from its formation to the mature structure. The peripheral nervous system is one of the two major divisions of the nervous system. Nerves in the PNS connect the central nervous system (CNS) with sensory organs, other organs, muscles, blood vessels and glands.
Identifier: GO:0007422
Parent terms: is a system development; is a animal gross anatomical part developmental process; part of nervous system development
Child terms with annotated genes: establishment of blood-nerve barrier (4); Schwann cell differentiation (53); postganglionic parasympathetic fiber development (2); peripheral nervous system neuron differentiation (12)
Aspect: biological process
Evidence codes: IBA biological aspect of ancestor; IC inferred by curator; IEA electronic annotation; IEP expression pattern; IMP mutant phenotype; ISO sequence orthology; ISS sequence or structural similarity; NAS non-traceable author statement

Genes annotated directly (15):
- Adgrb2 (adhesion G protein-coupled receptor B2): acts upstream of or within, ISO | involved in, IBA
- Aldh3a2 (aldehyde dehydrogenase 3 family, member A2): involved in, ISO
- Artn (artemin): acts upstream of or within, ISO | involved in, IEP PMID:10719212
- Erbb2 (erb-b2 receptor tyrosine kinase 2): acts upstream of or within, ISO | involved in, IMP PMID:15496447; IEA
- Hnrnpk (heterogeneous nuclear ribonucleoprotein K): involved in, IEP PMID:16488668
- Nf1 (neurofibromin 1): acts upstream of or within, ISO | involved in, ISS
- Nfasc (neurofascin): involved in, IEP PMID:16652168
- Nhlh2 (nescient helix loop helix 2): acts upstream of or within positive effect, ISO
- Nrg1 (neuregulin 1): acts upstream of or within, ISO | involved in, IBA
- Pmp22 (peripheral myelin protein 22): acts upstream of or within, ISO | involved in, IC PMID:11519720
- Rxrg (retinoid X receptor gamma): involved in, IEP PMID:9682978
- Scn8a (sodium voltage-gated channel alpha subunit 8): involved in, IEP PMID:16652168
- Sncg (synuclein, gamma): involved in, NAS PMID:7673161
- Sox10 (SRY-box transcription factor 10): acts upstream of or within, ISO | involved in, IBA
- Sox8 (SRY-box transcription factor 8): acts upstream of or within, ISO | involved in, ISS; IBA

Genes annotated directly: acts upstream of or within, ISO (10):
Osm, Erbb3, Gdnf, Slc5a3, Cited2, Egr3, Ngf, Col6a1, Ntf3, Ednrb

Further genes annotated to more specific terms (61):
Ndrg1, Akt2, Itgb4, Plec, Prx, Egr2, Lama2, Arhgef10, Myoc, Tfap2a, Hoxd9, Gpc1, Hand2, Fa2h, Akt1, Nab1, Nab2, Sos1, Ski, Cldn1, Pou3f1, Dag1, Isl1, Hoxd10, Grb2,
Adgrg6, Adam22, Pi4ka, Cdk5, Pals1, Onecut2, Map2k2, Sh3tc2, Ntrk3, Ntrk2, Pou4f1, Slc25a46, Map2k1, Nefh, Pard3, Ncmap, Sirt2, Tbce, Vcam1, Dmd, Cntnap1, Agt, Raf1, Pou3f2, Sod1,
Cyp11a1, Ilk, Mapk1, Plxna4, Hras, Hapln2, Mapk3, Lgi4, Lamb2, Dicer1, Med12
